# ZNF451 (zinc finger protein 451)

Organism: Homo sapiens
Source: ChEA3 tissue library, skin
Content: genes co-expressed with the factor in samples of this tissue

Co-expressed genes (300):
SMAD2, CENPC, PPIP5K2, SERPINA10, TOR1AIP2, PHC3, RSBN1L, VCPIP1, RAB21, SAR1B, FAM204A, GALR1, CEP43, ABRAXAS1, EYS, INO80D, ZNF844, ZFP14, YAF2, SLC60A2, GLIPR1L2, MKLN1, TRAPPC2, DNAJB14, ZNF101,
APPBP2, RRN3P1, TOGARAM2, HAPSTR1, AFG2A, ZBTB25, PTBP2, ZNF557, RICTOR, EIF4E, SCAND2P, HELB, AGO3, USP8, MBD5, NAV3, RC3H1, KLB, AP4S1, ZNF765, POC1B, CTD-2554C21.2, MRPL42, RP11-169L17.3, SLC35A3,
RUFY2, NIBAN3, ZNF148, ZNF506, ZNF382, RPS6KA5, N4BP2L2, RP5-1000K24.2, CRLF3, PPP1R12A, ZNF891, ZFX, MCF2L2, RP11-484L7.2, PCDHA4, FAM221A, LHFPL5, RO60, TRMT9B, CALM2, DCAF16, CSNK1A1, RNF125, PDE6A, ARID4B,
HDIP1, EXOSC6, ZNF8, ZKSCAN3, A1BG, TMC2, CTCFL, FSD1L, ZNF154, ZNF280D, OLA1P3, POU5F2, LYRM7, LRIG2, TRPM7, WHAMMP3, PGGT1B, RGPD5, ZNF543, RP11-307A17.2, ZNF431, SSTR2, TMEM116, ZNF780B, AKAP5,
WHAMMP2, FRRS1L, NPAP1, COL28A1, SCN3B, GPATCH2L, BAZ2B, SAG, ZNG1A, ACBD7, L2HGDH, ZNF814, LIN7C, FCAR, THAP5, ALG10B, MDM4, ACSM2B, ADGRG2, RP11-646I6.3, BRWD1, FGFR1OP2, ZNF785, CHORDC1, TYW5,
ATF7IP2, TMEM106B, SLC35E3, TBL1XR1, PDS5B, SPATA6L, ZNF383, ZNF793, PPP6R3, DNTTIP2, GNAI3, RP11-153M7.3, SCAI, ZNF141, LINC02898, PLEKHD1, KLRD1, C5AR2, ATL3, USP16, ZNF169, TMEM192, CDKL5, PTGR2, EPM2AIP1,
TVP23C, SYCP1, RBM39, NGLY1, HTRA4, INPP5B, CA5A, ZNF774, SYAP1, FOXN2, CNKSR3, ARF6, KRR1, CHST6, PSMG4, ZNF766, CLN5, ZNF430, LRRC57, C12orf76, ZNF442, RIF1, NHLRC2, CARD8, BCLAF3,
PUS7L, SCAF11, LINS1, GCSAML, KIAA0586, SEPTIN7, TCF4, ZBTB8B, RP11-286N22.8, THAP6, ZNF26, THOC2, EFCAB3, RP11-568K15.1, SRP19, OPHN1, EVI5, ATRX, ZNF789, PCF11, SEPTIN14, FBXO22, TMEM236, ORC4, RP3-449O17.1,
MGA, HYCC2, UBE4A, NUGGC, DMAC2L, SRSF3, USP32P2, ANGEL2, CCDC30, ZNF556, ASB3, ATAD2B, CLK1, ICE2, TMEM33, MTHFD2L, C4BPB, ABHD18, KANSL1L, ZNF264, HYPK, ZNF548, FBXO24, MARCHF1, CAPZA2,
HCAR1, FRYL, RBM7, ZNF713, RP11-437B10.1, NCMAP, ZNF345, LDHAL6CP, RGS13, ZNF595, SFT2D2, XRN1, ZBTB37, UBE2W, FAM227A, ZNF224, CMC2, ZNF644, RP11-33B1.1, KIR3DX1, SLC16A7, ZFP82, TMEM213, CCDC62, ZNF326,
CHD9, BNIP3P8, NPFFR1, KCNB1, ZNF674, GTF2H2, ARID1B, NHLRC3, LPP, NR5A2, ZNF587, ZDHHC17, MED17, REST, KATNBL1, HACE1, ACSM2A, VMP1, XKR9, ZC3H6, KLHL28, BMS1P1, ZNF726, SRGAP2C, ZNF665,
KBTBD12, METTL15, MPLKIP, ASB18, ZNF124, F2RL3, ZNF529, KCNA7, TNRC6B, HERC2P8, CATSPERB, CLK4, ZNF829, RP11-586D19.1, SLC2A5, SPIB, BBIP1, CCDC66, SVOP, SLC25A16, ZNF585A, PLEKHA3, HERC2P5, ZNF788P, ZNF519
